PMC5139348 F1
Homo sapiens, Enrichr library PFOCR Pathways 2023

Study: PMC5139348
Set type: genes read from a pathway figure of a published paper
Resource: https://pfocr.wikipathways.org/

Genes (12):
ACLY, BCR, CD40, FOXO1, HK2, IL4R, MTOR, PDK1, PTEN, RICTOR, TSC1, TSC2
